THAP6 (THAP domain containing 6)
Homo sapiens, ChEA3 tissue library, lung

Content: genes co-expressed with the factor in samples of this tissue

Co-expressed genes (300):
RP11-307A17.2, CRYBB2P1, ZNF506, ALG11, NANOG, PDE6A, RP11-455G16.1, HELB, KIR3DX1, CHST12, PGBD2, KIF6, ZKSCAN3, EYS, TBCK, SLC27A5, SPATA6L, MTRFR, ASPA, PARP15, TPH2, CYB5R5, AC008072.1, ZNF519, GYG2P1,
RAD51D, MTO1, TECRL, ZNF429, MYLK3, NXNL2, SLC35E3, RP11-169L17.3, ASB3, A1BG, KCNB1, ADH4, CYB5R4, TBC1D32, CCDC169, PCDHA4, AP002962.1, RPS6KA5, PPIP5K2, OPHN1, ESCO1, CCDC122, RP11-74M13.4, SLC22A25, DNTTIP2,
AC073333.1, CHP2, SHC4, HTN1, MCF2L2, RP11-484L7.2, SHPRH, LRRTM4, NME7, RP1-76C18.1, C15orf40, CCDC90B, ZNF793, ZNF562, RP11-308D16.2, CA5A, CCDC30, ZNF493, ZNF585A, XKR9, SYCP1, CEP43, AGO3, ACSM2A, ZC3H11D,
MGAT4C, FAM228B, ZNF37BP, CFAP69, ZNF383, ORC4, LDHAL6CP, IGFL4, CLN5, FAM47E, RDH16, ZNF471, HERC2P5, ZNF124, UTS2B, CYP46A1, GALR1, ABHD12B, ZSCAN30, HERC2P8, EPPIN, ACSF3, ZNF670-ZNF695, TMEM212, GADL1,
PACRGL, EFCAB3, RP11-226E21.4, CCDC125, AL023806.1, POTEC, LCLAT1, TCAF2, ORC6, GLIPR1L2, DDHD1, C4orf36, GNRHR2, RP11-646I6.3, KPNA5, LRRC57, RP11-526A4.1, SERPINA10, L2HGDH, RP5-1000K24.2, INO80C, C2orf81, SLC24A2, C4BPB, WDPCP,
RGMA, AC004813.1, USP33, TEX9, SLFN12L, PUS7L, FBXO15, CYSLTR1, GPR155, ACOT11, ATP9B, CACNB4, SULT1B1, CYP3A5, GSG1, CAPS2, IGHVII-30-43, SAR1B, CCDC144A, MYO15A, THUMPD1, RP11-153M7.3, PGM5P2, REDIC1, DYNAP,
ZNF480, RP1L1, RP11-9J18.1, FAM221A, ODF2L, RP11-111M22.2, TMEM182, HTN3, ABRAXAS1, ADAMTSL3, LINC02898, HTRA4, LINC00680, RP11-10O17.1, ERVW-1, NIBAN3, MAB21L3, RP11-536C10.3, UNC80, METTL21A, NAPG, SLC38A9, KIAA1328, EIF4E, PKD1L2,
FSIP2, RP11-402K9.1, MED9, RP11-47I22.4, DPY19L2P2, TMEM192, HINFP, FTO, OR4A14P, YAF2, ZNF527, FAM241A, EFCAB6, NOPCHAP1, MIPOL1, INTU, KLHL33, SPTLC3, DBT, TTC7B, ADAM32, HLA-L, ACSM2B, ZNF549, STK3,
AL136097.1, PATE4, ZNF665, ZNF788P, FRK, TBC1D8B, GPALPP1, ZDHHC15, CCDC148, C2CD3, ABCC9, SPINK9, CTD-2554C21.2, OPRM1, TCF23, MROH7, SLC14A2, STK33, FGGY, DELEC1, CFAP92, ZNF891, RP5-1063M23.3, RASEF, ZNF280D,
ZNF555, CHRNA7, CFAP54, CECR7, TSSC2, NEDD4, ATP10B, SLCO1A2, CTC-281F24.3, ANKRD20A3P, KCNK6, TRIM73, TEX35, TMEM45A, FERRY3, ZBTB8B, BCAS4, BLOC1S6, KIAA2012, SLC2A5, RP11-749H20.3, APOL4, CCDC144BP, ZNF674, ANKLE1,
AC017081.1, AC017081.3, ZNF557, ZNF225, ANKRD20A8P, RPL3L, FGF13, CATSPERG, ZNF568, AAK1, C12orf60, KATNAL2, REXO1L1P, NEGR1, NFX1, WTIP, ZNF780A, TIGD1, MPV17L, RP11-192H23.4, SRD5A1, UNC13C, FOXL2NB, UGGT2, CLLU1,
SPP2, RPAP2, OPRD1, ZNF556, MYT1L, LYRM7, SCAND2P, RNF115, ZNF445, TPTE2P2, TSLIG3C, OR7E94P, AC008565.1, ZNF675, SPATA33, ZNF766, NQO2, ABCA9, SCART1, AKR1B15, BBS5, RGSL1, TPTEP1, CES3, DRC8
